GO term: negative regulation of ERAD pathway
Species: Candida albicans SC5314
Database: Gene Ontology annotations
Description: Any process that stops, prevents or reduces the frequency, rate or extent of ERAD pathway.
Identifier: GO:1904293
Synonyms: down regulation of endoplasmic reticulum-associated degradation; down regulation of ERAD pathway; down-regulation of endoplasmic reticulum-associated degradation; down-regulation of ERAD pathway; downregulation of endoplasmic reticulum-associated degradation; downregulation of ERAD pathway
Parent terms: is a negative regulation of proteasomal protein catabolic process; is a negative regulation of response to endoplasmic reticulum stress; is a regulation of ERAD pathway
Regulates: negatively regulates ERAD pathway
Aspect: biological process
Evidence codes: IBA biological aspect of ancestor

Genes annotated directly (1):
- UBP6 (ubiquitin-specific protease): involved in, IBA
